microRNA set: DUSP6
Species: Homo sapiens
Database: miEAA, miRTarBase mature

microRNAs (24):
hsa-let-7a-3p, hsa-let-7b-3p, hsa-let-7f-1-3p, hsa-let-7f-2-3p, hsa-miR-1178-3p, hsa-miR-1185-1-3p, hsa-miR-1185-2-3p, hsa-miR-125b-5p, hsa-miR-145-5p, hsa-miR-181a-5p, hsa-miR-216b-3p, hsa-miR-300, hsa-miR-335-5p, hsa-miR-342-3p, hsa-miR-375-3p, hsa-miR-377-3p, hsa-miR-381-3p, hsa-miR-4328, hsa-miR-4666a-3p, hsa-miR-4789-5p, hsa-miR-5195-3p, hsa-miR-603, hsa-miR-8485, hsa-miR-98-3p
